diadenylate cyclase activity
Mus musculus, Gene Ontology annotations

Catalysis of the reaction: 2 ATP = 3',3'-c-di-AMP + 2 diphosphate.

Identifier: GO:0106408
Synonyms: cyclic-di-AMP synthase
Parent terms: is a nucleotidyltransferase activity
Aspect: molecular function
Evidence codes: IDA direct assay; IEA electronic annotation

Genes annotated directly (1):
- Adcy7 (adenylate cyclase 7): enables, IDA (part of positive regulation of NLRP3 inflammasome complex assembly) PMID:40419769; IEA
